# organophosphate ester transport

Organism: Bos taurus
Source: Gene Ontology annotations
Aspect: biological process
Evidence codes: IEA electronic annotation

The directed movement of organophosphate esters into, out of or within a cell, or between cells, by means of some agent such as a transporter or pore. Organophosphate esters are small organic molecules containing phosphate ester bonds.

Genes annotated directly (2):
- SLC35D2 (solute carrier family 35 member D2): involved in, IEA
- SLC35E3 (solute carrier family 35 member E3): involved in, IEA

Further genes annotated to more specific terms (148):
- A0A3Q1ME66
- ABCA1 (ATP binding cassette subfamily A member 1)
- ABCA12 (ATP binding cassette subfamily A member 12)
- ABCA3 (ATP binding cassette subfamily A member 3)
- ABCA4 (ATP binding cassette subfamily A member 4)
- ABCA7 (ATP binding cassette subfamily A member 7)
- ABCB1 (ATP-dependent translocase ABCB1)
- ABCB4 (ATP binding cassette subfamily B member 4)
- ABCC1 (ATP binding cassette subfamily C member 1)
- ABCC11 (ATP binding cassette subfamily C member 11)
- ABCC5 (ATP binding cassette subfamily C member 5)
- ABCC6 (ATP binding cassette subfamily C member 6)
- ABCG1 (ATP binding cassette subfamily G member 1)
- ANKH (ANKH inorganic pyrophosphate transport regulator)
- ANO3 (anoctamin 3)
- ANO4 (anoctamin 4)
- APOA1 (apolipoprotein A1)
- APOA2 (apolipoprotein A2)
- APOA4 (apolipoprotein A4)
- APOE (apolipoprotein E)
- ATG9A (autophagy related 9A)
- ATG9B (autophagy related 9B)
- ATP10A (ATPase phospholipid transporting 10A (putative))
- ATP10B (ATPase phospholipid transporting 10B (putative))
- ATP10D (ATPase phospholipid transporting 10D (putative))
- ATP11A (ATPase phospholipid transporting 11A)
- ATP11B (ATPase phospholipid transporting 11B (putative))
- ATP11C (ATPase phospholipid transporting 11C)
- ATP8A1 (ATPase phospholipid transporting 8A1)
- ATP8A2 (ATPase, aminophospholipid transporter, class I, type 8A, member 2)
- ATP8B1 (ATPase phospholipid transporting 8B1)
- ATP8B2 (ATPase phospholipid transporting 8B2)
- ATP8B3 (ATPase phospholipid transporting 8B3)
- ATP8B4 (ATPase phospholipid transporting 8B4 (putative))
- ATP9A (ATPase phospholipid transporting 9A)
- ATP9B (ATPase phospholipid transporting 9B (putative))
- BSP1 (binder of sperm 1)
- BSP3 (binder of sperm 3)
- BSP5 (binder of sperm 5)
- CALHM1 (calcium homeostasis modulator 1)
- CALHM2 (calcium homeostasis modulator family member 2)
- CALHM3 (calcium homeostasis modulator 3)
- CALHM4 (calcium homeostasis modulator family member 4)
- CALHM5 (calcium homeostasis modulator family member 5)
- CALHM6 (calcium homeostasis modulator family member 6)
- CDC50A (cell division cycle 50 P4-ATPase accessory subunit A)
- CDC50B (cell division cycle 50 P4-ATPase accessory subunit B)
- CDC50C (CDC50 family member C)
- CERT1 (ceramide transporter 1)
- CLPTM1L (CLPTM1 like)
- CPTP (ceramide-1-phosphate transfer protein)
- ELSPBP1 (epididymal sperm binding protein 1)
- EPG5 (ectopic P-granules 5 autophagy tethering factor)
- ESYT1 (extended synaptotagmin 1)
- GJA1 (gap junction protein alpha 1)
- GJB1 (gap junction protein beta 1)
- GLTP (glycolipid transfer protein)
- GLTPD2 (glycolipid transfer protein domain containing 2)
- LDLR (low density lipoprotein receptor)
- LOC100299268 (seminal plasma protein A3)
- LOC100847317 (binder of sperm protein homolog 1)
- LOC112441535 (phospholipid-transporting ATPase IG-like)
- LOC516849 (phospholipid-transporting ATPase FetA)
- LOC530689 (solute carrier family 25 (mitochondrial carrier; phosphate carrier), member 24-like)
- LOC536660 (phospholipid-transporting ATPase IB-like)
- LOC615258 (solute carrier family 25 (mitochondrial carrier; phosphate carrier), member 24-like)
- LRRC8B (leucine rich repeat containing 8 VRAC subunit B)
- LRRC8C (leucine rich repeat containing 8 VRAC subunit C)
- LRRC8E (leucine rich repeat containing 8 VRAC subunit E)
- MFSD2A (MFSD2 lysolipid transporter A, lysophospholipid)
- MTTP (microsomal triglyceride transfer protein)
- OSBP (oxysterol binding protein)
- OSBPL10 (oxysterol binding protein like 10)
- OSBPL2 (oxysterol binding protein like 2)
- OSBPL5 (oxysterol binding protein like 5)
- OSBPL9 (oxysterol binding protein like 9)
- P2RX7 (purinergic receptor P2X 7)
- PCTPC (phosphatidylcholine transfer protein C)
- PITPNA (phosphatidylinositol transfer protein alpha)
- PITPNB (phosphatidylinositol transfer protein beta)
- PITPNC1 (phosphatidylinositol transfer protein cytoplasmic 1)
- PITPNM1 (phosphatidylinositol transfer protein membrane associated 1)
- PITPNM2 (phosphatidylinositol transfer protein membrane associated 2)
- PITPNM3 (PITPNM family member 3)
- PLEKHA8 (pleckstrin homology domain containing A8)
- PLSCR1 (phospholipid scramblase 1)
- PLSCR2 (phospholipid scramblase 1)
- PLSCR3 (phospholipid scramblase 3)
- PLSCR4 (phospholipid scramblase 4)
- PLSCR5 (phospholipid scramblase family member 5)
- PRELID1 (PRELI domain containing 1)
- PRELID2 (PRELI domain containing 2)
- PRELID3A (PRELI domain containing 3A)
- PRELID3B (PRELI domain containing 3B)
- SCARB1 (scavenger receptor class B member 1)
- SCARB2 (scavenger receptor class B member 2)
- SCP2 (sterol carrier protein 2)
- SERINC2 (serine incorporator 2)
- SERINC3 (serine incorporator 3)
- SHOC2 (SHOC2 leucine rich repeat scaffold protein)
- SLC17A9 (solute carrier family 17 member 9)
- SLC19A1 (solute carrier family 19 member 1)
- SLC25A16 (solute carrier family 25 member 16)
- SLC25A19 (solute carrier family 25 member 19)
- SLC25A23 (solute carrier family 25 member 23)
- SLC25A24 (solute carrier family 25 member 24)
- SLC25A25 (solute carrier family 25 member 25)
- SLC25A31 (solute carrier family 25 member 31)
- SLC25A32 (solute carrier family 25 member 32)
- SLC25A33 (solute carrier family 25 member 33)
- SLC25A35 (solute carrier family 25 member 35)
- SLC25A36 (solute carrier family 25 member 36)
- SLC25A4 (solute carrier family 25 member 4)
- SLC25A41 (solute carrier family 25 member 41)
- SLC25A42 (solute carrier family 25 member 42)
- SLC25A5 (solute carrier family 25 member 5)
- SLC25A53 (solute carrier family 25 member 53)
- SLC25A6 (solute carrier family 25 member 6)
- SLC33A1 (solute carrier family 33 member 1)
- SLC35A1 (solute carrier family 35 member A1)
- SLC35A2 (solute carrier family 35 member A2)
- SLC35A3 (solute carrier family 35 member A3)
- SLC35A4 (solute carrier family 35 member A4)
- SLC35A5 (solute carrier family 35 member A5)
- SLC35B1 (solute carrier family 35 member B1)
- SLC35B3 (solute carrier family 35 member B3)
- SLC35B4 (solute carrier family 35 member B4)
- SLC35C1 (solute carrier family 35 member C1)
- SLC35D1 (solute carrier family 35 member D1)
- SLC35D3 (solute carrier family 35 member D3)
- SLC35H1 (solute carrier family 35 member H1)
- SLC37A1 (solute carrier family 37 member 1)
- SLC37A2 (solute carrier family 37 member 2)
- SLC37A4 (solute carrier family 37 member 4)
- SLC44A4 (solute carrier family 44 member 4)
- SLC46A2 (solute carrier family 46 member 2)
- SLC66A2 (solute carrier family 66 member 2)
- SPNS1 (SPNS lysolipid transporter 1, lysophospholipid)
- STARD7 (StAR related lipid transfer domain containing 7)
- TMEM63B (transmembrane protein 63B)
- TRPC5 (transient receptor potential cation channel subfamily C member 5)
- VAT1 (vesicle amine transport 1)
- VDAC2 (voltage dependent anion channel 2)
- VMP1 (vacuole membrane protein 1)
- XKR4 (XK related 4)
- XKR6 (XK related 6)
- XKR7 (XK related 7)
- XKR8 (XK related 8)

Identifier: GO:0015748
Parent terms: is a transport
Child terms with annotated genes: nucleotide transport (39); hexose phosphate transport (3); phosphoenolpyruvate transport (1); nucleotide-sugar transmembrane transport (11); coenzyme A transport (2); phospholipid transport (90); fatty-acyl-CoA transport (1); thiamine pyrophosphate transmembrane transport (2)
